GO term: regulation of attachment of spindle microtubules to kinetochore
Species: Caenorhabditis elegans
Database: Gene Ontology annotations
Description: Any process that modulates the frequency, rate or extent of the attachment of spindle microtubules to the kinetochore.
Identifier: GO:0051988
Synonyms: regulation of kinetochore-microtubule attachment
Parent terms: is a regulation of cell cycle process
Regulates: regulates attachment of spindle microtubules to kinetochore
Child terms with annotated genes: regulation of attachment of mitotic spindle microtubules to kinetochore (2)
Aspect: biological process
Evidence codes: IDA direct assay; NAS non-traceable author statement

Genes annotated directly (11):
- czw-1 (Centromere/kinetochore protein zw10 homolog): involved in, NAS PMID:24231804
- kbp-1 (KNL (kinetochore null) Binding Protein): involved in, IDA PMID:17129783
- kbp-2 (Mediator of RNA polymerase II transcription subunit 21): involved in, IDA PMID:17129783
- kbp-5 (KNL (kinetochore null) Binding Protein): involved in, NAS PMID:23979716
- knl-1 (Outer kinetochore KNL1 complex subunit knl-1): involved in, IDA PMID:17129783; NAS PMID:23979716
- knl-3 (Kinetochore NuLl): involved in, IDA PMID:17129783
- mis-12 (uncharacterized protein): involved in, IDA PMID:17129783
- rod-1 (Kinetochore-associated protein rod-1): involved in, NAS PMID:24231804
- ska-1 (SKA complex subunit 1): involved in, NAS PMID:23085020
- ska-3 (Spindle and Kinetochore-Associated protein homolog): involved in, NAS PMID:23085020
- zwl-1 (Protein zwilch homolog): involved in, NAS PMID:24231804

Complexes and other annotated entities (4):
- RZZ complex: involved in, NAS PMID:24231804
- Ska1 complex: involved in, NAS PMID:23085020
- Knl1-Zwint1 complex: involved in, NAS PMID:23979716
- Knl-1/Mis12/MIND complex: involved in, IDA PMID:17129783

Further genes annotated to more specific terms (1):
- spdl-1 (Spindly-like protein spdl-1)
